Organism: Sus scrofa
Source: Gene Ontology annotations
Aspect: molecular function
Evidence codes: IBA biological aspect of ancestor; IEA electronic annotation

Genes annotated directly (2):
- PCBD1 (pterin-4 alpha-carbinolamine dehydratase 1): enables, IEA
- PAH: enables, IEA; IBA

GO term: phenylalanine 4-monooxygenase activity
Catalysis of the reaction: L-phenylalanine + tetrahydrobiopterin + O2 = L-tyrosine + 4-alpha-hydroxytetrahydrobiopterin.
Identifier: GO:0004505
Synonyms: phenylalanine hydroxylase activity
Parent terms: is a oxidoreductase activity, acting on paired donors, with incorporation or reduction of molecular oxygen, reduced pteridine as one donor, and incorporation of one atom of oxygen
